# Polr2l

Organism: Mus musculus
Source: miEAA, miRTarBase mature

microRNAs (12):
mmu-miR-3473d, mmu-miR-378a-3p, mmu-miR-3066-5p, mmu-miR-453, mmu-miR-1954, mmu-miR-7a-5p, mmu-miR-7b-5p, mmu-miR-434-3p, mmu-miR-674-5p, mmu-miR-5106, mmu-miR-298-5p, mmu-miR-2136
